Top 500 upregulated genes for SARS-CoV-2 infection in human sclera from GSE164073
Homo sapiens, Enrichr library COVID-19 Related Gene Sets 2021

Study: GSE164073
Set type: gene sets from coronavirus studies: infection signatures, host interactors and screen hits
Resource: https://maayanlab.cloud/covid19/

Genes (475):
ABCA6, ABCA9, ABCB6, ABCC1, ABCC3, ABHD5, ABI3BP, ACACB, ACAP2, ACKR4, ACO1, ACSL1, ADAM17, ADAM33, ADAMTS15, ADD3, ADGRG2, ADH1B, ADH1C, AFAP1L1, AGTR1, AHNAK2, AKNA, AKR1B1, AKR1B10,
AKR1C1, AKR1C2, AKR1C3, ALDH3A1, ALDH3A2, ANK2, ANKRD10, ANPEP, APCDD1L, APOD, APOL1, APOL3, APOL6, ARHGAP28, ARHGEF3, ARHGEF6, ARL4C, ASAP3, ASPH, ASPN, ASS1, ATOSA, ATP8A1, B2M, BACH1,
BAHCC1, BAZ2B, BBS2, BCAT1, BCL2L11, BCL3, BDKRB2, BEND6, BICC1, BIRC3, BMPER, BNC2, BRINP1, BTG1, BTN3A1, BTN3A2, BTN3A3, C1GALT1, C1R, C1RL, C1S, C2, C3, CA12, CACNA1G,
CACNB4, CARD6, CARF, CBLN3, CBR3, CCDC69, CCL2, CCNG1, CCNG2, CD109, CD34, CD47, CDC25B, CDKN2B, CEP126, CEP350, CES1, CFB, CFLAR, CGNL1, CH25H, CHI3L1, CHI3L2, CHIC1, CLDN11,
CLK1, CLSTN3, CLU, CMBL, CNTNAP1, COL14A1, COL21A1, COL6A3, COL7A1, COPS8, COQ8A, CPXM2, CREBRF, CREBZF, CREG1, CRYBG1, CSF1, CTSK, CTSO, CUTC, CXCL1, CXCL12, CXCL2, CXCL3, CXCL5,
CXCL6, CXCL8, CYLD, CYP19A1, CYP51A1, CYP7B1, DAB2, DCLK1, DCN, DDIT4L, DDR2, DDX60, DHCR7, DNM1, DPP4, DPT, DPYD, DPYSL3, DRAM1, DST, DTNA, DTX3L, DYNC2H1, ECM2, EDA2R,
EEIG1, EFHC1, EFNA5, ENOX1, ENPP2, EPHA4, EPSTI1, ERAP1, F2RL2, F3, FAM107A, FAM20A, FAP, FAXDC2, FBN1, FDFT1, FIBIN, FKBP5, FLCN, FN1, FNIP1, FOXN3, FTH1, FUT8, G0S2,
GALNT15, GBE1, GBP2, GCH1, GCLC, GCLM, GDF5, GFPT2, GLI3, GNPDA1, GPNMB, GPRC5B, HAS2, HBP1, HECA, HECW2, HEG1, HERC5, HERC6, HGF, HIPK2, HMBOX1, HMCN1, HMGCR, HMGCS1,
HS2ST1, HSD11B1, HTR2A, ICAM1, IDH1, IFI16, IFI44, IFI44L, IFIH1, IFIT2, IFNGR1, IL16, IL18R1, IL1R1, IL32, IL6, INSIG1, IRAK2, IRAK3, IRF1, IRF2, ITGA10, ITGA4, JMY, JUNB,
KANSL1L, KCNK2, KIZ, KLF4, KLHL24, KLHL5, LACC1, LGALS3, LGR4, LIFR, LMO3, LNX1, LRP1, LRRC17, LRRK2, LSS, LTBP1, LUM, LYST, MAFB, MAML3, MAN1A1, MAN1C1, MAN2A1, MAP2,
MAP3K2, MAP3K8, MCC, MDM2, ME1, ME3, MGST1, MICALL2, MME, MMP14, MMP2, MRO, MSC, MSMO1, MXI1, MYLIP, NABP1, NAMPT, NCOA7, NCR3LG1, NEB, NFAT5, NFATC4, NFE2L2, NFIL3,
NFKB2, NFKBIA, NFKBIZ, NID1, NLRC5, NMI, NOVA1, NR0B1, NRCAM, NXPE3, OLFML1, OLFML2B, OMD, OPTN, PARD3, PARP14, PARP9, PCMTD2, PCNX2, PDGFC, PDGFRA, PDGFRL, PDK4, PELI2, PEX2,
PGAP1, PGD, PGPEP1, PIK3IP1, PIK3R1, PIM1, PLA2G4C, PLA2R1, PLCXD3, PLD1, PLSCR4, PMS2, PNISR, PNRC1, POPDC3, POSTN, PPA1, PPL, PRG4, PRKCE, PRKG1, PTCH1, PTGFR, PTGR1, PTPN4,
PTPRK, PTX3, PXK, PYGO1, RAB27B, RAB30, RAB3IL1, RAB8B, RASD1, RB1CC1, RELB, REPS2, REV3L, RFTN2, RGMA, RGMB, RICTOR, RIPOR3, RND3, RNF144A, RNF213, ROBO1, RRM2B, RUFY3, RUNX1,
S100A10, S100A4, S1PR3, SAMD9L, SAMHD1, SASH1, SAT1, SATB1, SATB2, SC5D, SCARA5, SCD, SCN2A, SEMA3C, SERPINA3, SERPINE2, SERPINF1, SESTD1, SFRP2, SH3PXD2B, SLC11A2, SLC12A8, SLC2A12, SLC39A14, SLC39A8,
SLC41A2, SLC43A2, SLC44A1, SLC6A15, SLC6A6, SLC7A11, SLC7A8, SLC9A9, SLCO3A1, SLFN5, SMIM14, SNED1, SNX13, SOD2, SORCS2, SP100, SPATA18, SPIN3, SPSB1, SPTLC3, SQOR, SQSTM1, SRGAP1, SRPX, SRXN1,
SSBP2, SSH2, ST8SIA1, STEAP1, STEAP2, STEAP4, STX3, SVIL, TAF4B, TAPBP, TBL1XR1, TBX3, TCEA1, TENM3, TENM4, TENT5A, TGFBI, TGFBR3, TKT, TLK1, TLR3, TMEM100, TMEM106B, TMT1A, TNFAIP2,
TNFAIP3, TNFAIP6, TNFRSF14, TNFRSF21, TNFSF10, TNFSF13B, TNFSF14, TOR1AIP1, TP53INP1, TPST1, TRAF3IP2, TRIM13, TRIM16, TRIM16L, TRIM2, TRIM22, TRIM47, TRIM8, TRPS1, TXN, UBE2H, UBN2, UGDH, UNKL, USP53,
VAMP1, VDR, VPS13C, VWA5A, WASF3, WBP1L, WLS, WTAP, XAF1, YPEL2, ZBTB20, ZBTB44, ZC3H12A, ZC3H12C, ZC3H6, ZCCHC24, ZFP36L1, ZMAT3, ZNF277, ZNF280D, ZNF483, ZNF521, ZNF546, ZNF577, ZNF608
